Organism: Homo sapiens
Source: miEAA, NPInter mature

microRNAs (4):
hsa-miR-212-5p, hsa-miR-485-3p, hsa-miR-670-5p, hsa-miR-6884-5p

microRNA set: NONHSAG036136
